# Sex reversal (HP:0012245)

Organism: Homo sapiens
Source: Enrichr library Human Phenotype Ontology
Set type: genes associated with a phenotype
Resource: http://www.human-phenotype-ontology.org/

Genes (9):
- AKR1C2 (aldo-keto reductase family 1 member C2)
- CBX2 (chromobox 2)
- CYP11A1 (cytochrome P450 family 11 subfamily A member 1)
- DHH (desert hedgehog signaling molecule)
- MAP3K1 (mitogen-activated protein kinase kinase kinase 1)
- NR0B1 (nuclear receptor subfamily 0 group B member 1)
- SOX9 (SRY-box transcription factor 9)
- SRY (sex determining region Y)
- WNT4 (Wnt family member 4)
